Pathway: Joubert Syndrome
Species: Homo sapiens
Database: SMPDB, Enrichment Map gene sets
Identifier: SMP0000582

Genes (22):
AMBRA1, BECN1, CDIPT, EGFR, ERBB2, FIG4, INPP4B, INPP5D, INPP5E, PI4KA, PIK3C2A, PIK3C3, PIK3CD, PIK3R1, PIK3R4, PIKFYVE, PIP4K2A, PIP5K1A, PLCB1, PTEN, SYNJ1, VAC14
